# RNA polymerase II CTD heptapeptide repeat kinase activity

Organism: Candida dubliniensis CD36
Source: Gene Ontology annotations
Aspect: molecular function
Evidence codes: IEA electronic annotation

Catalysis of the reaction: ATP + RNA polymerase II large subunit CTD heptapeptide repeat (consensus YSPTSPS) = ADP + H+ + phosphorylated RNA polymerase II.

Genes annotated directly (2):
- HOG1 (mitogen-activated protein kinase): enables, IEA
- CD36_82230 (cyclin-dependent serine/threonine protein kinase): enables, IEA

Further genes annotated to more specific terms (1):
CD36_06280

Identifier: GO:0008353
Synonyms: RNA polymerase II carboxy-terminal domain kinase activity
Parent terms: is a protein serine/threonine kinase activity; is a RNA polymerase II CTD heptapeptide repeat modifying activity
Child terms with annotated genes: RNA polymerase II CTD heptapeptide repeat S2 kinase activity (1); RNA polymerase II CTD heptapeptide repeat S5 kinase activity (1)
